# SPEN (spen family transcriptional repressor)

Organism: Homo sapiens
Source: ChEA3 tissue library, prostate
Content: genes co-expressed with the factor in samples of this tissue

Co-expressed genes (299):
PRDM2, UBR4, VPS13D, ARID1A, MACF1, HIVEP3, ASH1L, SRRM1, PATJ, CLCN6, USP24, TUT4, ERC1, CROCCP3, PHACTR4, RERE, ARID3B, GATAD2B, EIF4G3, KMT2A, NBPF19, SRSF4, SZT2, NBPF10, DDI2,
KIAA1217, ZFC3H1, RNPC3, DNHD1, KCND3, TMEM106A, KCNC4, AMPD3, AKAP13, CREBBP, KAZN, LYST, MYSM1, NOTCH2, CHD2, OTUD3, PDE4B, ANKLE2, ARHGAP26, AGO3, ATAD2B, TCF7L2, ZFP3, RNF169, EP400,
FYB2, TBC1D8, CCDC30, NBPF14, DNAJC16, MAML2, FNBP4, ZNF407, ZNF555, ADAMTS9, SMG1, BAZ2B, FBXO42, RUNX1, NAV2, USP6NL, SRGAP1, ZBTB40, GIPR, FMN1, TTC34, PRRC2C, POGZ, ASPA, RP11-274B21.1,
RC3H1, MRNIP, ARID5B, LUZP1, CYP3A5, HP1BP3, PTCHD1, CHD7, MED13L, KMT2D, RASGRP3, PUM1, CHP2, EP300, NCOA6, VTI1A, NBPF9, SYNJ2, SRRM2, LRRC74B, TRIM33, RGMA, RP11-229P13.2, CHD9, SIK3,
DHDDS, CLIP1, EYA3, WHAMM, ARHGAP21, CTCFL, RP11-454F8.2, NUTM2D, OLA1P3, HIVEP1, DIP2C-AS1, FBXW12, TEP1, SYT15, SBF2, CEP350, NOS1, ZNF611, ALMS1, AHNAK, PCF11, USP48, PER3, AFDN, LIN28A,
FRMD4A, PLEKHA7, CCSER2, AGKP1, SLC1A6, ETV6, MEF2D, RP11-147I3.1, CLEC16A, RESF1, MTUS1, MYO9A, ANKRD36B, CROCC, SMG1P3, DAPK2, BPTF, MAN1C1, MDM4, NUTM2B, RHD, RNF213, FOXO1, POLN, ADGRE2,
MCM9, NIPBL, OPRD1, PPP1R13B, AP3B2, MLLT10, SLFN12L, NLGN4Y, CASP10, GAB2, ZNF333, ESRRG, GSDMB, NFKBID, RABGAP1L, PLEKHM1P1, RYR3, CFAP221, ANKS3, L3MBTL1, RLF, CROCCP2, TACC2, JAK1, CLMN,
SLFNL1, RSRP1, TRIM73, GTF2IP7, SFMBT2, DRC3, C2CD3, SFSWAP, NPIPB4, SPATA6L, SLC22A20P, ATXN7, NFAT5, EVI5, EFCAB6, PROSER3, CACNB2, EPB41L4A, STARD13, ZNF430, MOB3C, KATNIP, RP11-111M22.2, NBPF20, EPC1,
ZNF250, SH3PXD2A, RILPL1, RP11-386I23.1, CDC14A, GARRE1, NPHP3, ATXN2, HDAC4, AC156455.2, SHANK2, SVIL, NT5DC3, CTNND1, CTC-281F24.3, AP4S1, PLAGL1, KLF8, ZNF8, PEAK1, DOCK9, NIBAN3, TMEM213, PLA2G4C, MYH7B,
ZNF609, CASZ1, SRCAP, BICRA, USP53, EGR2, NAV3, PGAM1P5, PIGL, MPPED2, CCDC40, RAPGEF2, LRCH3, INO80D, NOTCH2NLA, CTD-2554C21.2, ITK, SMG1P1, SYTL4, MACROD2, RP11-453N18.1, SGIP1, CCL28, TBC1D12, DNAH7,
C2orf92, B3GAT1, HCAR1, GALR1, SETD2, ZNF439, RAB3IP, NPIPB5, TNFRSF9, ZNF141, ATP6V0A2, CEACAM19, CH17-472G23.4, SYNE2, OSBPL9, ZC3H12D, PRKCE, HELB, RPS20P22, ZKSCAN8, INSR, DOCK5, ZNF619, DET1, RNF152,
PBX1, TET2, TMC7, MYO15A, DNAH1, RP5-1063M23.3, DRC8, TRAPPC12, ZBED6, ACSF3, DELEC1, TCP11L2, RRN3P1, SDR42E1, ALOX12P2, IGFL4, RSPH3, LARGE1, CFLAR, PRDM7, AL365202.1, C5AR2, CACHD1, STARD9
